ZNF131 (zinc finger and BTB domain containing 35)
Homo sapiens, ChEA3 tissue library, endocrine glands

Content: genes co-expressed with the factor in samples of this tissue

Co-expressed genes (299):
PMM2, TPTE, VDAC1P8, TTLL5, RCL1, PDZK1, GJA9, GTF2H2C, UBE2Q2P2, HYCC2, PLA2G15, ANKFN1, USP49, RP11-252A24.2, SLC2A4, ARIH1, ZNF969P, RP11-458D21.5, ZNF28, ZNF813, ADAM20P1, TUBA3E, AC002429.5, ZNF322, SUZ12P1,
DCP1A, ZNF345, TANGO6, DUXAP9, ZNF761, RRN3P3, ANKRD20A3P, GAN, RNF168, FAM91A1, ZNF550, SEPTIN14P19, ANKRD20A17P, MRLN, SLC71A3P, GPN2, UGT2B11, ZBTB8A, ALG14, SHQ1, PRIM2, SYT14, NBPF20, RP11-451G4.2, PDPK2P,
GNPNAT1, SERHL2, DMAC2L, B3GALT1, ANKRD18CP, MAFA, ARIH2, OR4N2, RP11-574K11.31, RP11-505K9.4, ZNF442, ACBD3, SLC3A1, DDIT4L, ACSM4, ZNF527, SSUH2, USP3, RP11-308D16.2, CASP8AP2, MED6, MYOG, RP11-15H20.8, ACER3, TMEM231,
FZD7, CCDC18, NFATC3, PKD2L2, ZIC1, GANC, ZNF611, GPR65, H2BC1, ATG9B, GPATCH2L, STARD5, ST8SIA1, SRP54-AS1, GPR79P, RP11-339B9.1, LIN52, ZNF267, KCNB1, STRN3, SPTY2D1, RP11-38O23.4, METTL15, KLHL30, MOCS3,
YTHDF3, ZSCAN5A, RP11-15B24.3, RP11-613H2.1, ADRB3, EIF5A2, VPS11, SEC22B, ASB15, FER1L5, HAUS2, CEP164P1, SMG1P6, SCN9A, RP11-145E5.5, NLRP3P1, AC073464.11, HAPSTR1, NOG, RELT, BP-2189O9.2, SMIM8, CCDC180, LDC1P, CARD14,
GRIN2A, GS1-259H13.13, BMS1P4, MAGI2, CR848007.2, AGPAT5, WRN, ZNF490, TEX13C, POLR1E, RHBDL2, COA7, RP13-93L13.2, ERVK3-1, AGO2, ADAM21, FAM91A3P, TPH2, RP11-1023L17.1, ADH6, AP000304.12, CSNK1G1, BEND3P1, ATG12, SPTLC1P1,
PIAS2, TSTD3P, ZC3H10, PAX5, GHRL, FILIP1, CNKSR2, RP11-104H15.12, RP11-111M22.2, POLR1HASP, MMP12, MKRN3, RP11-680E19.1, MYLK3, FDX1P1, ZNF383, TAOK1, PAXBP1, RP11-146B14.1, CSPG4P11, PTENP1, FSIP1, ULK4P2, GRIP2, SERTAD4BP,
INHCAP, CHST12, AFG2A, AF011889.5, CSPG4P10, HSPA14, EFNA5, C3orf38, FUT4, RP11-106M3.2, RP11-274B21.13, RP11-368M16.7, BMS1P7, KPNA6, MRPS6P2, FGF5, RP11-646I6.3, PDP2, PDZK1P1, AC008132.13, LRRC37A15P, AC098826.5, CNKSR3, DCAF8L2, BTBD7P1,
CSAG3, PARGP1, AC005779.2, CD99P1, CASP1P2, PCDH9, PCBP2P1, TEN1, ZBTB32, NEDD4L, TRIM72, KIZ, CCDC200, PPP2R2D, ATXN3L, CSNK1A1, NEGR1, RP11-64D22.5, TAF12, ZMYND10, RP1-37E16.12, SMURF2P1, BX004987.1, TTPAL, ADAM5,
DNAJB8, RP11-215A19.2, LGALS17A, ARID5B, RP11-467J12.4, LMOD3, BMS1P22, RIT1, PEAK3, ZNF101, ULK4P3, SYNJ2BP-COX16, RP11-645C24.4, AC023908.1, CH17-472G23.1, RP11-504P24.3, RP11-295P9.13, LRRC77P, RP11-794P6.2, RO60, CD38, H3-4, NANOG, DNAAF4, HAUS3,
TSSK2, CSPG4P5, HCG27, AC090774.2, RPSAP65, ONECUT3, ACOT6, RP11-113D6.10, TEX12, RP11-213G2.1, CDR1, RHEBL1, IGHE, RASGEF1B, L2HGDH, BDNF, ZNF57, STARD9, SENP5, PPP1R2, STK4, SNF8, CTD-2666L21.1, LRRC37BP1, HSFY2,
ANKRD20A2P, DNM1P51, IDI2, BOD1L2, ADAM7, RP11-402G3.3, MCHR2, PDXDC2P, TUBA3C, PPP1R2P2, RP11-746M1.2, PTEN, GARIN4, RP11-574E24.3, MRPL35P3, OR10R3P, TCL1B, UCHL3, RP1-152L7.5, PGM5P2, CHFR, ADIPOQ, LY6L, TP53TG3
